microRNA set: GO0005665 dna directed rna polymerase ii core complex
Species: Homo sapiens
Database: miEAA, miRWalk GO mature

microRNAs (46):
hsa-let-7b-5p, hsa-let-7d-5p, hsa-miR-1-3p, hsa-miR-10a-5p, hsa-miR-10b-5p, hsa-miR-1180-3p, hsa-miR-1229-3p, hsa-miR-124-3p, hsa-miR-1260b, hsa-miR-1268a, hsa-miR-1296-5p, hsa-miR-149-5p, hsa-miR-155-5p, hsa-miR-16-5p, hsa-miR-17-3p, hsa-miR-186-5p, hsa-miR-193b-3p, hsa-miR-196a-5p, hsa-miR-23a-3p, hsa-miR-24-3p, hsa-miR-26b-5p, hsa-miR-30a-5p, hsa-miR-320a-3p, hsa-miR-324-3p, hsa-miR-324-5p,
hsa-miR-328-3p, hsa-miR-331-3p, hsa-miR-335-5p, hsa-miR-339-5p, hsa-miR-34a-5p, hsa-miR-378a-5p, hsa-miR-421, hsa-miR-423-3p, hsa-miR-425-3p, hsa-miR-454-3p, hsa-miR-455-3p, hsa-miR-484, hsa-miR-598-3p, hsa-miR-615-3p, hsa-miR-652-3p, hsa-miR-7-5p, hsa-miR-744-5p, hsa-miR-92a-3p, hsa-miR-93-5p, hsa-miR-98-5p, hsa-miR-99a-3p
